Organism: Homo sapiens
Source: miEAA, GO Annotations indirect mature

microRNAs (5):
- hsa-miR-19a-5p
- hsa-miR-19b-1-5p
- hsa-miR-19b-2-5p
- hsa-miR-2052
- hsa-miR-25-3p

microRNA set: hyaluronan metabolic process (GO:0030212)
